Citalopram Metabolism Pathway
Mus musculus, PathWhiz, Enrichment Map gene sets

Identifier: PW000603
Note: members projected from human orthologs

Genes (7):
- Aox1 (aldehyde oxidase 1)
- Cyp2c50 (cytochrome P450, family 2, subfamily c, polypeptide 50)
- Cyp2d22 (cytochrome P450, family 2, subfamily d, polypeptide 22)
- Cyp3a13 (cytochrome P450, family 3, subfamily a, polypeptide 13)
- Maoa (monoamine oxidase A)
- Maob (monoamine oxidase B)
- Slc6a4 (solute carrier family 6 (neurotransmitter transporter, serotonin), member 4)
